Phenotype: resistance to chemicals: increased (tannic acid)
Species: Candida albicans SC5314
Database: Candida Genome Database phenotype annotations
Parent terms: is a resistance to chemicals: increased

Genes whose perturbation gives this phenotype (1):
- CDA2 (chitin deacetylase): null, homozygous diploid, classical genetics, mutant does not show hyphal aggregation in response to TA PMID:41091825
